Organism: Homo sapiens
Source: Human Protein Atlas

Genes (4):
- AQP2 (aquaporin 2)
- AVP (arginine vasopressin)
- AVPR2 (arginine vasopressin receptor 2)
- WFS1 (wolframin ER transmembrane glycoprotein)

Gene class: Diabetes insipidus
